1-phosphatidylinositol binding (GO:0005545)
Homo sapiens, miEAA, GO Annotations indirect mature

microRNAs (318):
hsa-miR-1267, hsa-miR-496, hsa-miR-6856-5p, hsa-miR-2110, hsa-miR-190a-3p, hsa-miR-4295, hsa-miR-92b-3p, hsa-miR-4796-3p, hsa-miR-548a-3p, hsa-miR-4524a-3p, hsa-miR-3672, hsa-miR-1908-3p, hsa-miR-4755-3p, hsa-miR-6758-5p, hsa-miR-204-5p, hsa-miR-6502-5p, hsa-miR-4262, hsa-miR-8071, hsa-miR-7977, hsa-miR-375-3p, hsa-miR-148b-3p, hsa-miR-148a-3p, hsa-miR-329-3p, hsa-miR-106b-5p, hsa-miR-2115-5p,
hsa-miR-6720-5p, hsa-miR-20b-5p, hsa-miR-8064, hsa-miR-155-3p, hsa-miR-106a-5p, hsa-miR-580-5p, hsa-miR-193b-3p, hsa-miR-126-5p, hsa-miR-222-3p, hsa-miR-6810-5p, hsa-miR-4727-5p, hsa-miR-6128, hsa-miR-4668-3p, hsa-miR-124-3p, hsa-miR-4494, hsa-miR-6779-3p, hsa-miR-17-3p, hsa-miR-4267, hsa-miR-7162-5p, hsa-miR-526b-3p, hsa-miR-6514-3p, hsa-miR-548f-3p, hsa-miR-548e-5p, hsa-miR-455-3p, hsa-miR-4797-3p,
hsa-miR-1-3p, hsa-miR-3610, hsa-miR-5195-3p, hsa-miR-6509-5p, hsa-miR-4663, hsa-miR-6880-5p, hsa-miR-6828-5p, hsa-miR-508-5p, hsa-miR-6782-5p, hsa-miR-125b-5p, hsa-miR-181c-5p, hsa-miR-3163, hsa-miR-182-3p, hsa-miR-5100, hsa-miR-30b-5p, hsa-miR-671-5p, hsa-miR-4260, hsa-miR-27b-5p, hsa-miR-335-3p, hsa-miR-205-5p, hsa-miR-423-5p, hsa-miR-215-5p, hsa-miR-1225-5p, hsa-miR-615-3p, hsa-miR-4668-5p,
hsa-miR-4271, hsa-miR-5088-3p, hsa-miR-192-5p, hsa-miR-6857-5p, hsa-miR-130b-3p, hsa-miR-5007-5p, hsa-miR-3928-5p, hsa-miR-155-5p, hsa-miR-516b-3p, hsa-miR-4789-3p, hsa-miR-4422, hsa-miR-3151-5p, hsa-miR-1236-3p, hsa-miR-181d-5p, hsa-miR-92a-3p, hsa-miR-320a-3p, hsa-miR-3165, hsa-miR-301a-3p, hsa-miR-3936, hsa-miR-195-5p, hsa-miR-548az-3p, hsa-miR-4684-3p, hsa-miR-877-3p, hsa-miR-8485, hsa-miR-7160-5p,
hsa-miR-526b-5p, hsa-miR-4258, hsa-miR-5001-3p, hsa-miR-4423-5p, hsa-miR-3150b-5p, hsa-miR-5002-5p, hsa-miR-7156-3p, hsa-miR-4725-3p, hsa-miR-6507-5p, hsa-miR-1301-3p, hsa-miR-552-5p, hsa-miR-129-1-3p, hsa-miR-27a-3p, hsa-miR-1268b, hsa-miR-585-5p, hsa-miR-136-5p, hsa-miR-4519, hsa-miR-6842-5p, hsa-miR-106a-3p, hsa-miR-3121-3p, hsa-miR-3666, hsa-miR-103b, hsa-miR-181b-5p, hsa-miR-3609, hsa-miR-21-5p,
hsa-miR-371a-5p, hsa-miR-892c-5p, hsa-miR-4800-5p, hsa-miR-4753-5p, hsa-miR-4643, hsa-miR-15a-5p, hsa-miR-3911, hsa-miR-6738-3p, hsa-miR-6817-5p, hsa-miR-519b-3p, hsa-miR-3196, hsa-miR-4797-5p, hsa-miR-3926, hsa-miR-4774-3p, hsa-miR-17-5p, hsa-miR-744-3p, hsa-miR-1299, hsa-miR-450b-5p, hsa-miR-30a-5p, hsa-miR-2355-5p, hsa-miR-367-5p, hsa-miR-548ar-3p, hsa-miR-4455, hsa-miR-4734, hsa-miR-374a-5p,
hsa-miR-362-3p, hsa-miR-4795-3p, hsa-miR-548e-3p, hsa-miR-875-3p, hsa-miR-4264, hsa-miR-196a-3p, hsa-miR-141-5p, hsa-miR-544a, hsa-miR-591, hsa-miR-211-5p, hsa-miR-6884-5p, hsa-miR-181a-5p, hsa-miR-6079, hsa-miR-20a-5p, hsa-miR-3180, hsa-miR-543, hsa-miR-1228-3p, hsa-miR-503-5p, hsa-miR-15b-5p, hsa-miR-6836-3p, hsa-miR-516a-3p, hsa-miR-548c-3p, hsa-miR-6821-5p, hsa-miR-4537, hsa-miR-3188,
hsa-miR-1252-5p, hsa-miR-4528, hsa-miR-4252, hsa-miR-6830-3p, hsa-miR-374b-5p, hsa-miR-331-5p, hsa-miR-5091, hsa-miR-335-5p, hsa-miR-6501-5p, hsa-miR-4789-5p, hsa-miR-140-3p, hsa-miR-129-5p, hsa-miR-1268a, hsa-miR-509-3p, hsa-miR-5682, hsa-miR-646, hsa-miR-188-5p, hsa-miR-19a-3p, hsa-miR-6864-3p, hsa-miR-30c-5p, hsa-miR-1276, hsa-miR-6780b-5p, hsa-miR-1293, hsa-miR-196b-5p, hsa-miR-3650,
hsa-miR-1277-5p, hsa-miR-1229-5p, hsa-miR-519a-3p, hsa-miR-503-3p, hsa-miR-635, hsa-miR-26b-5p, hsa-miR-454-3p, hsa-miR-3121-5p, hsa-miR-5011-5p, hsa-miR-4769-3p, hsa-miR-223-3p, hsa-miR-4652-3p, hsa-miR-1184, hsa-miR-5582-3p, hsa-miR-4793-3p, hsa-miR-3150a-3p, hsa-miR-6886-3p, hsa-miR-4649-3p, hsa-miR-4665-3p, hsa-miR-98-5p, hsa-miR-1292-3p, hsa-miR-593-3p, hsa-miR-6838-5p, hsa-miR-129-2-3p, hsa-miR-3679-3p,
hsa-miR-3977, hsa-miR-8077, hsa-miR-4704-5p, hsa-miR-324-5p, hsa-miR-6774-5p, hsa-miR-145-5p, hsa-miR-5739, hsa-miR-6756-5p, hsa-miR-4284, hsa-miR-6847-3p, hsa-miR-127-5p, hsa-miR-8055, hsa-miR-32-5p, hsa-miR-548ah-5p, hsa-miR-144-5p, hsa-miR-1205, hsa-miR-4328, hsa-miR-19b-3p, hsa-miR-6768-3p, hsa-miR-4651, hsa-miR-1910-5p, hsa-miR-3613-3p, hsa-miR-6866-3p, hsa-miR-5195-5p, hsa-miR-185-5p,
hsa-miR-485-5p, hsa-miR-214-5p, hsa-miR-501-5p, hsa-miR-93-3p, hsa-miR-16-5p, hsa-miR-6763-5p, hsa-miR-342-3p, hsa-miR-608, hsa-miR-450a-2-3p, hsa-miR-130a-3p, hsa-miR-4524b-5p, hsa-miR-5007-3p, hsa-miR-574-5p, hsa-miR-30d-5p, hsa-miR-4453, hsa-miR-5002-3p, hsa-miR-4524a-5p, hsa-miR-6766-5p, hsa-miR-3152-5p, hsa-miR-603, hsa-miR-510-3p, hsa-miR-3941, hsa-miR-30e-5p, hsa-miR-3160-5p, hsa-miR-5197-5p,
hsa-miR-93-5p, hsa-miR-6757-3p, hsa-miR-3180-3p, hsa-miR-548o-3p, hsa-miR-27b-3p, hsa-miR-519c-3p, hsa-miR-519d-3p, hsa-miR-4523, hsa-miR-6806-3p, hsa-miR-6752-5p, hsa-miR-497-5p, hsa-miR-548s, hsa-miR-301b-3p, hsa-miR-3150a-5p, hsa-miR-3158-5p, hsa-miR-424-5p, hsa-miR-889-3p, hsa-miR-6816-5p, hsa-miR-101-3p, hsa-miR-766-3p, hsa-miR-24-3p, hsa-miR-320b, hsa-miR-7703, hsa-miR-6732-5p, hsa-miR-2467-5p,
hsa-miR-1301-5p, hsa-miR-7110-5p, hsa-miR-3975, hsa-miR-410-3p, hsa-miR-1323, hsa-let-7e-5p, hsa-miR-5572, hsa-miR-96-5p, hsa-miR-92a-2-5p, hsa-miR-4483, hsa-miR-3685, hsa-miR-3942-3p, hsa-miR-3152-3p, hsa-miR-4538, hsa-miR-6867-5p, hsa-miR-4760-3p, hsa-miR-6811-3p, hsa-miR-3138
